Set: Hamartomatous Polyposis
Species: Homo sapiens
Database: Enrichr library GeDiPNet 2023
Set type: genes associated with a disease
Resource: http://gedipnet.bicnirrh.res.in/

Genes (13):
- STK11 (serine/threonine kinase 11)
- SMAD4 (SMAD family member 4)
- PIK3CA (phosphatidylinositol-4,5-bisphosphate 3-kinase catalytic subunit alpha)
- SMAD9 (SMAD family member 9)
- COMP (cartilage oligomeric matrix protein)
- SDHB (succinate dehydrogenase complex iron sulfur subunit B)
- BMPR1A (bone morphogenetic protein receptor type 1A)
- AKT1 (AKT serine/threonine kinase 1)
- KLLN (killin, p53 regulated DNA replication inhibitor)
- PTEN (phosphatase and tensin homolog)
- SDHC (succinate dehydrogenase complex subunit C)
- SDHD (succinate dehydrogenase complex subunit D)
- SEC23B (SEC23 homolog B, COPII component)
